GO0016044 cellular membrane organization
Homo sapiens, miEAA, miRWalk GO mature

microRNAs (126):
hsa-miR-196b-5p, hsa-miR-222-3p, hsa-miR-375-3p, hsa-miR-455-3p, hsa-miR-505-3p, hsa-miR-378c, hsa-miR-24-3p, hsa-let-7c-5p, hsa-miR-877-5p, hsa-miR-218-5p, hsa-miR-181a-5p, hsa-miR-1296-5p, hsa-miR-224-5p, hsa-miR-15a-5p, hsa-miR-101-3p, hsa-miR-7-5p, hsa-miR-3928-3p, hsa-miR-941, hsa-miR-26a-5p, hsa-miR-500a-3p, hsa-miR-151a-3p, hsa-miR-339-5p, hsa-miR-34a-5p, hsa-miR-4326, hsa-miR-32-5p,
hsa-miR-19a-3p, hsa-miR-130b-3p, hsa-miR-99a-5p, hsa-miR-331-3p, hsa-miR-196a-5p, hsa-miR-192-5p, hsa-miR-328-3p, hsa-miR-320a-3p, hsa-miR-30a-5p, hsa-miR-503-5p, hsa-miR-195-5p, hsa-miR-605-5p, hsa-miR-93-3p, hsa-miR-16-5p, hsa-miR-15b-5p, hsa-miR-186-5p, hsa-miR-133a-3p, hsa-miR-361-5p, hsa-miR-183-5p, hsa-miR-148b-5p, hsa-miR-9-5p, hsa-miR-1301-3p, hsa-miR-20a-5p, hsa-miR-206, hsa-let-7a-5p,
hsa-miR-330-3p, hsa-miR-31-5p, hsa-miR-421, hsa-miR-205-5p, hsa-miR-151a-5p, hsa-miR-130b-5p, hsa-miR-185-5p, hsa-miR-17-5p, hsa-miR-98-5p, hsa-miR-1226-3p, hsa-miR-124-3p, hsa-miR-296-5p, hsa-miR-769-3p, hsa-miR-335-5p, hsa-miR-423-3p, hsa-miR-26b-5p, hsa-let-7e-5p, hsa-miR-30c-5p, hsa-miR-30b-5p, hsa-miR-877-3p, hsa-miR-23b-3p, hsa-miR-125b-5p, hsa-miR-18a-3p, hsa-miR-33a-5p, hsa-miR-22-3p,
hsa-miR-744-5p, hsa-miR-181b-5p, hsa-miR-652-3p, hsa-miR-671-3p, hsa-miR-10a-5p, hsa-miR-1260b, hsa-miR-148b-3p, hsa-miR-106b-5p, hsa-let-7f-5p, hsa-miR-320b, hsa-miR-484, hsa-let-7b-5p, hsa-miR-505-5p, hsa-miR-940, hsa-miR-204-5p, hsa-miR-30c-2-3p, hsa-miR-324-3p, hsa-miR-221-3p, hsa-miR-345-5p, hsa-miR-155-5p, hsa-miR-149-5p, hsa-miR-324-5p, hsa-miR-100-5p, hsa-miR-760, hsa-miR-21-5p,
hsa-miR-128-3p, hsa-miR-25-3p, hsa-miR-93-5p, hsa-miR-92a-3p, hsa-miR-3176, hsa-miR-342-3p, hsa-miR-103a-3p, hsa-miR-19b-3p, hsa-miR-18a-5p, hsa-miR-193b-3p, hsa-miR-92b-3p, hsa-miR-145-5p, hsa-miR-215-5p, hsa-miR-1-3p, hsa-miR-99a-3p, hsa-miR-423-5p, hsa-miR-296-3p, hsa-miR-106b-3p, hsa-miR-1229-3p, hsa-miR-340-5p, hsa-miR-92a-1-5p, hsa-miR-1909-5p, hsa-miR-378a-3p, hsa-miR-615-3p, hsa-miR-1287-5p,
hsa-miR-130a-3p
